Compound: IRAK4 inhibitor rac-45
Species: Homo sapiens
Database: Probes & Drugs

Targets (4):
- NRAS (NRAS proto-oncogene, GTPase): biochemical pActivity 5.75
- IRAK4 (interleukin 1 receptor associated kinase 4): inhibitor; biochemical pActivity 9.0
- IRAK1 (interleukin 1 receptor associated kinase 1): biochemical pActivity 4.64
- FLT3 (fms related receptor tyrosine kinase 3): biochemical pActivity 7.52
